infantile onset multisystem autoimmune disease 2
Xenopus tropicalis, Alliance of Genome Resources disease annotations

An infantile onset multisystem autoimmune disease that has material basis in compound heterozygous mutation in the ZAP70 gene on chromosome 2q12.

Identifier: DOID:0061161
Synonyms: ADMIO2
Parent terms: is a autosomal recessive disease; is a infantile onset multisystem autoimmune disease
Evidence codes: IEA electronic annotation

Associated genes (1):
- zap70 (zeta chain of T cell receptor associated protein kinase 70): implicated via orthology, IEA based on ZAP70 (Hsa)
